Organism: Drosophila melanogaster
Source: Gene Ontology annotations
Aspect: molecular function
Evidence codes: ISS sequence or structural similarity

Genes annotated directly (1):
- CG8032 (uncharacterized protein): enables, ISS

GO term: N(1)-acetylpolyamine oxidase activity
Catalysis of the reaction: N(1)-acetylspermine + O2 + H2O = 3-acetamidopropanal + spermidine + H2O2. Also converts N(1)-acetylspermidine to putrescine, and N(1),N(12)-diacetylspermine to N(1)-acetylspermidine.
Identifier: GO:0052903
Parent terms: is a polyamine oxidase activity
